hematopoietic progenitor cell differentiation (GO:0002244)
Mus musculus, miEAA, GO Annotations indirect mature

microRNAs (142):
mmu-miR-466m-3p, mmu-miR-200b-3p, mmu-miR-3097-5p, mmu-miR-15a-5p, mmu-miR-3473a, mmu-miR-465c-5p, mmu-miR-24-3p, mmu-miR-323-3p, mmu-miR-669m-3p, mmu-miR-297b-3p, mmu-miR-3059-5p, mmu-miR-195a-5p, mmu-miR-30b-5p, mmu-miR-30e-5p, mmu-miR-344d-3p, mmu-miR-466c-3p, mmu-miR-19b-3p, mmu-miR-1934-5p, mmu-miR-208a-5p, mmu-miR-344e-3p, mmu-miR-497a-5p, mmu-miR-503-5p, mmu-miR-145b, mmu-miR-5116, mmu-miR-384-5p,
mmu-miR-1195, mmu-miR-335-3p, mmu-miR-30c-5p, mmu-miR-466o-3p, mmu-miR-222-3p, mmu-miR-760-5p, mmu-miR-339-5p, mmu-miR-338-5p, mmu-miR-706, mmu-miR-3089-5p, mmu-miR-340-5p, mmu-miR-124-3p, mmu-miR-16-5p, mmu-miR-467g, mmu-miR-139-5p, mmu-miR-493-3p, mmu-miR-466a-3p, mmu-miR-1b-5p, mmu-miR-882, mmu-miR-742-3p, mmu-miR-219a-5p, mmu-miR-466f-3p, mmu-miR-26a-5p, mmu-let-7e-5p, mmu-miR-362-3p,
mmu-miR-692, mmu-miR-3076-5p, mmu-miR-10a-5p, mmu-miR-501-3p, mmu-miR-107-3p, mmu-miR-709, mmu-miR-1912-3p, mmu-miR-1a-3p, mmu-miR-141-3p, mmu-miR-466k, mmu-miR-466i-3p, mmu-miR-3082-5p, mmu-miR-206-3p, mmu-miR-1927, mmu-miR-431-5p, mmu-miR-466e-3p, mmu-miR-669e-5p, mmu-miR-329-3p, mmu-miR-669n, mmu-miR-3078-5p, mmu-miR-200a-3p, mmu-miR-694, mmu-miR-743a-3p, mmu-miR-324-3p, mmu-miR-501-5p,
mmu-miR-29b-2-5p, mmu-miR-181b-5p, mmu-miR-30d-5p, mmu-miR-129-5p, mmu-miR-15b-5p, mmu-miR-5101, mmu-miR-500-3p, mmu-miR-466b-3p, mmu-miR-344b-3p, mmu-miR-544-5p, mmu-miR-136-5p, mmu-miR-5135, mmu-miR-1930-5p, mmu-miR-9-5p, mmu-miR-1264-3p, mmu-miR-712-5p, mmu-miR-10b-5p, mmu-miR-20a-5p, mmu-miR-466l-5p, mmu-miR-741-3p, mmu-miR-30a-5p, mmu-miR-758-3p, mmu-miR-1907, mmu-miR-3085-3p, mmu-miR-1199-5p,
mmu-miR-677-5p, mmu-miR-34b-5p, mmu-miR-362-5p, mmu-miR-106b-5p, mmu-miR-3064-5p, mmu-miR-7b-5p, mmu-miR-875-3p, mmu-miR-425-5p, mmu-miR-451a, mmu-miR-592-5p, mmu-miR-669b-5p, mmu-miR-804, mmu-miR-465b-5p, mmu-miR-466n-3p, mmu-miR-466i-5p, mmu-miR-3109-3p, mmu-miR-3079-5p, mmu-miR-322-5p, mmu-miR-466l-3p, mmu-miR-541-5p, mmu-miR-669f-3p, mmu-miR-466d-3p, mmu-miR-138-5p, mmu-miR-665-3p, mmu-miR-205-5p,
mmu-miR-181a-5p, mmu-miR-17-5p, mmu-miR-301b-3p, mmu-miR-130b-3p, mmu-miR-410-3p, mmu-miR-149-5p, mmu-miR-377-3p, mmu-miR-465a-5p, mmu-miR-193b-3p, mmu-let-7b-5p, mmu-miR-221-3p, mmu-miR-3095-5p, mmu-miR-466p-3p, mmu-miR-743b-3p, mmu-miR-185-5p, mmu-miR-223-3p, mmu-miR-466d-5p
